# floor plate telencephalic region

Organism: Danio rerio
Source: Alliance of Genome Resources curated wild-type expression
Aspect: zebrafish anatomy

Floor plate that is part of the telencephalon.

Genes expressed here (4):
- fgf8a (fibroblast growth factor 8a): (Segmentation:14-19 somites, RNA in situ)
- rap1b (RAP1B, member of RAS oncogene family): (Pharyngula:High-pec, RNA in situ); (Hatching:Long-pec, RNA in situ)
- rfx2 (regulatory factor X, 2 (influences HLA class II expression)): (Segmentation:14-19 somites, RNA in situ)
- sb:cb101 (sb:cb101): (Segmentation:14-19 somites, RNA in situ)

Identifier: ZFA:0000914
Synonyms: floorplate telencephalon
Parent terms: is a anatomical entity; is a multi-tissue structure; part of floor plate; part of telencephalon
